Organism: Homo sapiens
Source: Enrichr library ARCHS4 TFs Coexp
Set type: genes whose expression correlates most with the named gene across public RNA-seq samples
Resource: http://amp.pharm.mssm.edu/archs4

Genes (299):
AADACL2, AADACL3, AAK1, ABCA12, ABCA5, ABLIM1, ADAM32, ADD3, ADTRP, AHNAK, AKAP13, AKNA, ALDOC, ANKRD44, AP000769.1, APOL6, AQP3, ARAP2, ARHGAP26, ARL5A, ASH1L, ASPRV1, ASTN2, ATG2B, ATM,
ATP11B, ATXN1, ATXN7, BCL11B, BICRAL, BIRC6, BLOC1S6, BLTP1, BMAL1, BPIFC, BTG1, BTN3A1, BTN3A3, C5orf46, CA8, CACNA1I, CALB1, CALML5, CAMK4, CAPNS2, CARD18, CASP8, CCDC88C, CCSER2, CD247,
CD28, CD3E, CD5, CD6, CELF2, CERS3, CFLAR, CHD2, CLCA2, CLCN3, CLEC2A, CLEC2D, CLIP1, CLIP4, CNOT6L, CPEB2, CPEB4, CREBRF, CTB-133G6.1, CTD-2207O23.3, CYLD, CYTH1, CYTIP, DDHD1, DDX17,
DGKH, DMKN, DOCK10, DOCK8, DOCK9, DSC1, DSC3, DSP, E2F3P1, EGLN1, EIF4E3, ELK4, ELMOD1, ELOVL4, EMB, ENDOU, EPPK1, EPS15, ERBIN, ERN1, ETS1, EVL, FAM241A, FAM25G, FGL2,
FLG, FLG2, FOXN3, FRK, FRY, FYB1, GAN, GBP2, GIMAP5, GJA1, GJB6, GLTP, GNG13, GPR174, GPRIN3, GRID2, GSDMA, GVINP1, HAL, HECA, HELB, HELZ, HERC1, HIVEP2, HOPX,
IFFO2, IKZF1, IL10RA, IL36RN, IL37, IL7R, INPP4A, INPP4B, IPCEF1, ITGA4, ITGAL, ITK, ITM2B, ITPR1, ITSN2, JAK1, KAT2B, KAT6A, KCNA3, KCNAB1, KCNIP4, KDM4C, KDM7A, KIF13A, KLF12,
KLF3, KMT2E, KPLCE, KPRP, KRT1, KRT2, KRT77, LCE1B, LCE1C, LCE1E, LCE2B, LCE2D, LCE6A, LCP2, LIPK, LIPM, LNPEP, LORICRIN, LYST, MACF1, MAF, MAP3K1, MAP3K2, MBNL1, MBNL2,
MLLT6, MORC4, MPP7, MPZL3, MYCBP2, N4BP2L2, NCCRP1, NEDD4, NFAT5, NFKBIZ, NLRC3, NLRC5, NLRP1, NR1D2, NR3C2, ODF2L, OGT, OXNAD1, PAG1, PARP15, PARP8, PCMTD1, PCNX1, PCP2, PCP4,
PCSK7, PDCD4, PERP, PHC3, PIK3C2G, PIK3IP1, PIK3R1, POF1B, PPP4R3A, PRKCH, PRKCQ, PTPN4, PTPRC, PURA, PVALB, RALGAPA1, RASA2, RASGRP1, RASSF5, RBL2, RCAN3, RELCH, RESF1, RICTOR, RIPOR2,
RNF149, RNF213, RP11-1094M14.8, RP11-241F15.3, RP11-686D22.10, RPAP2, RPTN, S1PR1, SACK1C, SDR16C5, SDR9C7, SEMA4D, SERPINA12, SERPINB12, SERPINB13, SERPINB5, SFT2D2, SH3BP2, SH3RF2, SLC22A3, SLFN12L, SLFN5, SMARCA2, SMCHD1, SMG1,
SMG1P1, SNRK, SORL1, SP100, SPG11, SPINK5, SPOCK2, SRD5A1, SSH2, STK17B, STK4, SULT1B1, SYNE1, SYNE2, SYNE3, SZT2, TC2N, TCF7, TGFBR3, TMC8, TMEM106B, TMEM154, TMEM182, TMEM212, TMEM45A,
TNFAIP3, TPRG1, TRAF3IP3, TRAV20, TRAV23DV6, TRBV3-1, TRPC3, TTC39B, TXNIP, USP15, USP34, UTRN, VPS13A, VPS13B, VPS13C, VPS13D, WFDC5, WIPF1, XAF1, XRN1, ZAP70, ZNF655, ZNF831, ZZEF1

Set: RORA human tf ARCHS4 coexpression
